Organism: Drosophila melanogaster
Source: Alliance of Genome Resources curated wild-type expression

Genes expressed here (4):
- Ir21a (Ionotropic receptor 21a): (adult stage, in situ reporter) PMID:30230472
- Ir25a (Ionotropic receptor 25a): (adult stage, immunohistochemistry) PMID:30230472; (adult stage, in situ reporter) PMID:30230472
- Ir40a (Ionotropic receptor 40a): (adult stage, in situ reporter) PMID:30230472
- Ir93a (Ionotropic receptor 93a): (adult stage, in situ reporter) PMID:30230472

Structure: adult hygrosensory neuron Ir40a VP4
Adult hygrosensory neuron that expresses the humidity-sensing Ionotropic receptor (Ir) 40a, and the co-receptors Ir93a and Ir25a and innervates the antennal lobe glomerulus VP4 bilaterally (Enjin et al, 2016; Knecht et al., 2016; Marin et al., 2020). There are two subtypes that transduce signals from the basiconic sensilla of chamber I or the blunt-tipped sensilla of chamber II (pore-less sensilla) of the sacculus (Enjin et al., 2016; Marin et al., 2020). Its activity is increased by dry air and decreased by humid air (Knecht et al., 2016; Enjin et al., 2016). It develops from an Nba precursor (Benton et al., 2025). There are around 15 of these cells on each side (Benton et al., 2025).
Identifier: FBbt:00047225
Synonyms: HRN_VP4; VP4RN
Parent terms: is a bilateral antennal lobe receptor neuron; is a adult hygrosensory neuron Ir40a
